ribonucleoside diphosphate metabolic process
Xenopus tropicalis, Gene Ontology annotations

The chemical reactions and pathways involving a ribonucleoside diphosphate, a compound consisting of a nucleobase linked to a ribose sugar esterified with diphosphate on the sugar.

Identifier: GO:0009185
Synonyms: ribonucleoside diphosphate metabolism
Parent terms: is a nucleoside diphosphate metabolic process
Child terms with annotated genes: purine ribonucleoside diphosphate metabolic process (28); ribonucleoside diphosphate biosynthetic process (6); ribonucleoside diphosphate catabolic process (26); pyrimidine ribonucleoside diphosphate metabolic process (4)
Aspect: biological process
Evidence codes: IEA electronic annotation

Genes annotated directly (1):
- rrm1 (ribonucleotide reductase M1): acts upstream of or within, IEA

Further genes annotated to more specific terms (32):
pklr, pgam2, hkdc1, hk3, ak9, entpd7, bpgm, pfkp, LOC100493823, ak3, eno4, gpi, ak4, ak1, entpd4, eno3, gck, hk1, hkdc1l, aldoa, ak2, pkm, LOC100492955, pfkm, tpi1,
eno1, gapdh, pgam1, cmpk1, aldob, aldoc, pgk1
